uracil:monoatomic cation symporter activity
Schizosaccharomyces pombe, Gene Ontology annotations

Enables the transfer of a solute or solutes from one side of a membrane to the other according to the reaction: uracil(out) + cation(out) = uracil(in) + cation(in).

Identifier: GO:0015505
Parent terms: is a uracil transmembrane transporter activity; is a nucleobase:monoatomic cation symporter activity
Aspect: molecular function
Evidence codes: IBA biological aspect of ancestor; ISO sequence orthology

Genes annotated directly (2):
- fur4 (plasma membrane uracil transmembrane transporter): enables, IBA; ISO PMID:9730284
- SPOM_SPAC29B12.14C (purine transporter): enables, ISO; IBA
